GO term: BRCA1-BARD1 complex
Species: Canis lupus familiaris
Database: Gene Ontology annotations
Description: A heterodimeric complex comprising BRCA1 and BARD1, which possesses ubiquitin ligase activity and is involved in genome maintenance, possibly by functioning in surveillance for DNA damage.
Identifier: GO:0031436
Parent terms: is a nuclear ubiquitin ligase complex
Aspect: cellular component
Evidence codes: IBA biological aspect of ancestor; IEA electronic annotation; ISS sequence or structural similarity

Genes annotated directly (5):
- BARD1 (BRCA1 associated RING domain 1): part of, IBA; IEA
- BRCA1 (BRCA1 DNA repair associated): part of, IBA; IEA; ISS
- LOC102156002 (BRCA1-associated RING domain protein 1-like): part of, IBA; IEA
- MTPN (myotrophin): part of, IEA
- TNKS2 (tankyrase 2): part of, IEA
